Compounds and their targets, Probes & Drugs
Organism: Homo sapiens

PD129336: GCK (biochemical pActivity 6.91)
AR453588: GCK (biochemical pActivity 6.91)
AM2394: GCK (biochemical pActivity 6.94)
Glucokinase activator 3: GCK (biochemical pActivity 7.05); KCNH2 (biochemical pActivity 4.3)
PSN-GK1: GCK (biochemical pActivity 7.21)
GKA 50: GCK (biochemical pActivity 7.35); RARB (biochemical pActivity 4.5); RARA (biochemical pActivity 6.33)
PF-04279405: GCK (biochemical pActivity 7.57)
AMG-3969: GCK (biochemical pActivity 8.4; cellular pActivity 6.7); GCKR (biochemical pActivity 8.4; cellular pActivity 6.7)
LY-2599506: GCK (inhibitor)
PIRAGLIATIN: GCK (modulator; biochemical pActivity 6.26)
AMG-1694: GCKR (biochemical pActivity 7.68; cellular pActivity 7.09); GCK (cellular pActivity 5.75)
PD148191: GCN5 (biochemical pActivity 4.57); EP300 (biochemical pActivity 5.43); RTT109 (biochemical pActivity 4.89)
Aminoimidazole carboxamide: GDA (biochemical pActivity 5.35)
URIC ACID: GDA (biochemical pActivity 5.36)
N2-Acetylguanine: GDA (biochemical pActivity 5.46)
PD216480: GDI2 (cellular pActivity 5.83)
WAY-332247: GFER (biochemical pActivity 4.16); AMPC (biochemical pActivity 4.4)
WAY-334215: GFER (biochemical pActivity 4.71)
PD225920: GFER (biochemical pActivity 5.37); POLB (biochemical pActivity 4.05)
PD233928: GFER (biochemical pActivity 5.41)
PD232025: GFER (biochemical pActivity 5.41); KMT2A (biochemical pActivity 4.5); MEN1 (biochemical pActivity 4.5)
PD227427: GFER (biochemical pActivity 5.43); KMT2A (biochemical pActivity 4.75); MEN1 (biochemical pActivity 4.75)
PD230454: GFER (biochemical pActivity 5.46); GAA (biochemical pActivity 4.4)
Benzidine-3,3'-dicarboxylic acid: GFER (biochemical pActivity 5.62); KDM4E (biochemical pActivity 4.6); KMT2A (biochemical pActivity 4.9)
PD228929: GFER (biochemical pActivity 5.65); GAA (biochemical pActivity 4.75); ALDH1A1 (biochemical pActivity 4.9)
PD230474: GFER (biochemical pActivity 5.67); LMNA (biochemical pActivity 6.4)
PD145345: GFER (biochemical pActivity 5.69); AMPC (biochemical pActivity 4.2)
WAY-243580: GFER (biochemical pActivity 5.72)
PD232125: GFER (biochemical pActivity 5.83); KMT2A (biochemical pActivity 4.85); MEN1 (biochemical pActivity 4.85)
PD148366: GFER (biochemical pActivity 5.83); RORC (biochemical pActivity 4.5); TGR (biochemical pActivity 5.05)
WAY-332750: GFER (biochemical pActivity 5.84)
N-4-Pyridinyl-6-benzothiazolecarboxamide: GFER (biochemical pActivity 5.87)
PD230496: GFER (biochemical pActivity 5.91)
WAY-332738: GFER (biochemical pActivity 5.94); AMPC (biochemical pActivity 5.1)
PD234040: GFER (biochemical pActivity 6.04)
PD233118: GFER (biochemical pActivity 6.08)
PD227234: GFER (biochemical pActivity 6.14)
PD231907: GFER (biochemical pActivity 6.15); FTL (biochemical pActivity 4.25)
PD230810: GFER (biochemical pActivity 6.2); GAA (biochemical pActivity 4.85); FBA (biochemical pActivity 4.8)
PD228660: GFER (biochemical pActivity 6.65)
